TG(18:2(9Z,12Z)/22:5(7Z,10Z,13Z,16Z,19Z)/22:5(4Z,7Z,10Z,13Z,16Z))
Homo sapiens, Harmonizome dataset HMDB Metabolites of Enzymes

Link: http://www.hmdb.ca/metabolites/HMDB52808
Set type: metabolite
Association: protein-metabolite associations by manual literature curation
Measurement: association by literature curation

Genes (34):
- APOA1 (apolipoprotein A1)
- APOA4 (apolipoprotein A4)
- APOA5 (apolipoprotein A5)
- APOB (apolipoprotein B)
- APOC3 (apolipoprotein C3)
- APOE (apolipoprotein E)
- CD36 (CD36 molecule (CD36 blood group))
- CEL (carboxyl ester lipase)
- CES1 (carboxylesterase 1)
- CETP (cholesteryl ester transfer protein)
- CPT1A (carnitine palmitoyltransferase 1A)
- CPT1B (carnitine palmitoyltransferase 1B)
- CPT2 (carnitine palmitoyltransferase 2)
- DGAT1 (diacylglycerol O-acyltransferase 1)
- DGAT2 (diacylglycerol O-acyltransferase 2)
- LIPA (lipase A, lysosomal acid type)
- LIPC (lipase C, hepatic type)
- LIPE (lipase E, hormone sensitive type)
- LIPF (lipase F, gastric type)
- LIPG (lipase G, endothelial type)
- LPL (lipoprotein lipase)
- MGLL (monoglyceride lipase)
- MOGAT1 (monoacylglycerol O-acyltransferase 1)
- MOGAT2 (monoacylglycerol O-acyltransferase 2)
- MOGAT3 (monoacylglycerol O-acyltransferase 3)
- MTTP (microsomal triglyceride transfer protein)
- P4HB (prolyl 4-hydroxylase subunit beta)
- PLB1 (phospholipase B1)
- PNLIP (pancreatic lipase)
- PNLIPRP1 (pancreatic lipase related protein 1)
- PNLIPRP2 (pancreatic lipase related protein 2 (gene/pseudogene))
- PNPLA3 (patatin like domain 3, 1-acylglycerol-3-phosphate O-acyltransferase)
- PNPLA4 (patatin like domain 4, phospholipase and triacylglycerol lipase)
- SLC27A1 (solute carrier family 27 member 1)
